Gene list: disorganized
Species: Homo sapiens
Database: Harmonizome dataset GeneRIF Biological Term Annotations
Set type: biological term
Association: gene-biological term associations from literature-supported statements describing functions of genes
Measurement: association by literature curation

Genes (16):
NEFL ACTN1 TGFB3 TP63 DMD KCNH2 COL7A1 SELE PICK1 ADGRB3 MCAM VCAN CRB1 EFNA5 NUMA1 CDH1
